Organism: Caenorhabditis elegans
Source: WormEnrichr library GO Biological Process AutoRIF Predicted zscore
Set type: genes predicted for the term from their co-expression with genes already linked to it

Genes (200):
abts-3, acy-2, aex-3, amt-3, apt-9, arcp-1, arrd-6, bug-1, C03H5.6, C29H12.6, cab-1, cah-2, cah-6, cal-4, ccb-1, cdka-1, ceh-24, cest-19, cfi-1, cha-1, che-12, cho-1, ckr-2, clh-2, clip-1,
cmk-1, cpna-5, daf-37, daf-5, dgk-1, dgk-3, dgk-5, DH11.5, dmsr-8, dop-2, dop-5, drn-1, dyn-1, eat-4, egl-2, egl-21, exp-2, F10E7.9, F19C6.3, F20A1.4, F21D12.3, F25E5.16, F28E10.1, F32B5.7, F54C9.7,
F54E4.3, F54G2.1, flp-1, fmil-1, frm-3, frm-8, gar-1, gar-2, gbb-1, gbb-2, glb-24, glb-25, glc-3, glr-1, glr-5, gpa-7, gpcp-1, gpr-158, H01G02.3, H10E21.5, ida-1, ilcr-1, inx-1, jip-1, jnk-1,
K02F2.5, K05F1.6, K09F5.6, kcnl-1, kcnl-3, kin-1, kvs-2, kvs-3, lad-2, lev-10, lgc-39, lgc-46, lgc-56, lgc-58, lge-1, lron-14, lron-5, M03C11.1, madd-4, mapk-15, marc-5, max-1, mec-1, mec-4, mfsd-6,
mgl-3, mpz-1, nca-2, ncx-4, nep-11, nep-21, nhr-1, nlr-1, npr-16, npr-18, npr-2, npr-3, npr-7, nrsn-1, nrx-1, nssp-70, olrn-1, pde-1, pde-3, pde-4, pdf-1, pdfr-1, pghm-1, pitp-1, plc-1,
pll-1, plx-2, prhg-1, ptl-1, ptp-3, qui-1, R10F2.5, rab-3, rbf-1, rga-6, rgs-6, rhgf-1, rimb-1, rpy-1, sad-1, sbt-1, seb-3, sipa-1, slo-1, snn-1, snt-4, sol-1, srsy-2, ssr-2, sul-2,
syd-1, syg-1, T12A7.2, T13A10.2, T28D6.4, T28D6.5, tag-180, tba-5, tbc-16, tbc-8, tmem-132, tpa-1, trk-1, trp-2, twk-17, twk-2, tyra-3, ubc-17, ubc-21, unc-1, unc-10, unc-103, unc-104, unc-13, unc-14,
unc-17, unc-18, unc-2, unc-25, unc-36, unc-41, unc-7, unc-73, unc-77, unc-79, unc-80, unc-9, VM106R.1, W05H12.1, Y106G6G.2, Y43F8C.3, Y54G2A.26, Y64G10A.7, Y73F8A.5, zag-1, ZC581.9, zfh-2, ZK265.7, ZK287.1, ZK721.3

Gene set: axonal transport (GO:0098930)
